Organism: Homo sapiens
Source: miEAA, TransmiR Transcription factors precursor

microRNAs (824):
hsa-let-7a-3, hsa-let-7b, hsa-let-7e, hsa-let-7f-2, hsa-let-7g, hsa-let-7i, hsa-mir-101-1, hsa-mir-10392, hsa-mir-10394, hsa-mir-10396a, hsa-mir-10397, hsa-mir-10398, hsa-mir-10399, hsa-mir-103a-1, hsa-mir-103a-2, hsa-mir-10400, hsa-mir-10523, hsa-mir-106a, hsa-mir-106b, hsa-mir-107, hsa-mir-10a, hsa-mir-11401, hsa-mir-1180, hsa-mir-1181, hsa-mir-1182,
hsa-mir-1183, hsa-mir-1184-1, hsa-mir-1199, hsa-mir-1208, hsa-mir-12114, hsa-mir-12121, hsa-mir-12122, hsa-mir-12124, hsa-mir-12127, hsa-mir-12129, hsa-mir-12132, hsa-mir-12133, hsa-mir-12135, hsa-mir-12136, hsa-mir-1224, hsa-mir-1225, hsa-mir-1226, hsa-mir-1227, hsa-mir-1229, hsa-mir-1233-2, hsa-mir-1234, hsa-mir-1236, hsa-mir-1237, hsa-mir-124-2, hsa-mir-124-3,
hsa-mir-1244-1, hsa-mir-1248, hsa-mir-1250, hsa-mir-1252, hsa-mir-1255a, hsa-mir-1255b-2, hsa-mir-1256, hsa-mir-125a, hsa-mir-125b-1, hsa-mir-126, hsa-mir-1260b, hsa-mir-1267, hsa-mir-1268b, hsa-mir-1271, hsa-mir-1273c, hsa-mir-1273h, hsa-mir-1276, hsa-mir-1277, hsa-mir-1278, hsa-mir-1281, hsa-mir-1282, hsa-mir-1284, hsa-mir-1285-1, hsa-mir-1286, hsa-mir-1289-1,
hsa-mir-1289-2, hsa-mir-129-1, hsa-mir-1290, hsa-mir-1291, hsa-mir-1292, hsa-mir-1293, hsa-mir-1296, hsa-mir-1301, hsa-mir-1302-10, hsa-mir-1302-11, hsa-mir-1302-2, hsa-mir-1302-3, hsa-mir-1303, hsa-mir-1304, hsa-mir-1306, hsa-mir-1307, hsa-mir-130b, hsa-mir-132, hsa-mir-1322, hsa-mir-1343, hsa-mir-135b, hsa-mir-139, hsa-mir-140, hsa-mir-141, hsa-mir-142,
hsa-mir-144, hsa-mir-145, hsa-mir-1469, hsa-mir-146b, hsa-mir-148a, hsa-mir-148b, hsa-mir-149, hsa-mir-151a, hsa-mir-152, hsa-mir-153-1, hsa-mir-1537, hsa-mir-1538, hsa-mir-1539, hsa-mir-155, hsa-mir-15a, hsa-mir-15b, hsa-mir-16-1, hsa-mir-16-2, hsa-mir-17, hsa-mir-181a-2, hsa-mir-181b-2, hsa-mir-181c, hsa-mir-181d, hsa-mir-1825, hsa-mir-183,
hsa-mir-1843, hsa-mir-185, hsa-mir-186, hsa-mir-18a, hsa-mir-1909, hsa-mir-191, hsa-mir-1913, hsa-mir-1914, hsa-mir-1915, hsa-mir-193a, hsa-mir-196a-2, hsa-mir-196b, hsa-mir-1976, hsa-mir-198, hsa-mir-199a-2, hsa-mir-19a, hsa-mir-19b-1, hsa-mir-200a, hsa-mir-200b, hsa-mir-200c, hsa-mir-203a, hsa-mir-203b, hsa-mir-20a, hsa-mir-20b, hsa-mir-21,
hsa-mir-210, hsa-mir-2110, hsa-mir-212, hsa-mir-214, hsa-mir-219a-1, hsa-mir-219a-2, hsa-mir-22, hsa-mir-224, hsa-mir-2276, hsa-mir-2277, hsa-mir-2278, hsa-mir-23a, hsa-mir-23b, hsa-mir-24-1, hsa-mir-24-2, hsa-mir-2467, hsa-mir-25, hsa-mir-26a-1, hsa-mir-26a-2, hsa-mir-26b, hsa-mir-27a, hsa-mir-27b, hsa-mir-2861, hsa-mir-2909, hsa-mir-29b-2,
hsa-mir-29c, hsa-mir-301a, hsa-mir-301b, hsa-mir-302a, hsa-mir-302b, hsa-mir-302c, hsa-mir-302d, hsa-mir-3064, hsa-mir-30a, hsa-mir-30b, hsa-mir-30c-1, hsa-mir-30c-2, hsa-mir-30d, hsa-mir-30e, hsa-mir-3115, hsa-mir-3116-1, hsa-mir-3120, hsa-mir-3121, hsa-mir-3122, hsa-mir-3124, hsa-mir-3125, hsa-mir-3126, hsa-mir-3127, hsa-mir-3128, hsa-mir-3133,
hsa-mir-3134, hsa-mir-3135a, hsa-mir-3138, hsa-mir-3139, hsa-mir-3140, hsa-mir-3143, hsa-mir-3150a, hsa-mir-3153, hsa-mir-3155a, hsa-mir-3158-1, hsa-mir-3160-1, hsa-mir-3162, hsa-mir-3163, hsa-mir-3165, hsa-mir-3166, hsa-mir-3170, hsa-mir-3173, hsa-mir-3174, hsa-mir-3175, hsa-mir-3177, hsa-mir-3178, hsa-mir-3180-1, hsa-mir-3180-2, hsa-mir-3180-3, hsa-mir-3180-4,
hsa-mir-3180-5, hsa-mir-3181, hsa-mir-3183, hsa-mir-3184, hsa-mir-3185, hsa-mir-3188, hsa-mir-3189, hsa-mir-3190, hsa-mir-3191, hsa-mir-3193, hsa-mir-3194, hsa-mir-3196, hsa-mir-3198-1, hsa-mir-3198-2, hsa-mir-3199-2, hsa-mir-32, hsa-mir-3202-1, hsa-mir-320a, hsa-mir-320e, hsa-mir-326, hsa-mir-330, hsa-mir-335, hsa-mir-338, hsa-mir-339, hsa-mir-33a,
hsa-mir-33b, hsa-mir-342, hsa-mir-345, hsa-mir-34a, hsa-mir-3605, hsa-mir-3609, hsa-mir-3610, hsa-mir-3611, hsa-mir-3613, hsa-mir-3614, hsa-mir-3618, hsa-mir-3619, hsa-mir-3620, hsa-mir-3648-2, hsa-mir-3649, hsa-mir-3651, hsa-mir-3652, hsa-mir-3654, hsa-mir-3655, hsa-mir-3658, hsa-mir-3659, hsa-mir-3661, hsa-mir-3662, hsa-mir-3667, hsa-mir-367,
hsa-mir-3671, hsa-mir-3675, hsa-mir-3677, hsa-mir-3678, hsa-mir-3679, hsa-mir-3680-2, hsa-mir-3684, hsa-mir-3688-2, hsa-mir-3691, hsa-mir-3692, hsa-mir-374a, hsa-mir-375, hsa-mir-378a, hsa-mir-378d-2, hsa-mir-378h, hsa-mir-3909, hsa-mir-3912, hsa-mir-3916, hsa-mir-3917, hsa-mir-3922, hsa-mir-3928, hsa-mir-3935, hsa-mir-3939, hsa-mir-3940, hsa-mir-3942,
hsa-mir-3944, hsa-mir-3960, hsa-mir-3973, hsa-mir-3978, hsa-mir-423, hsa-mir-424, hsa-mir-425, hsa-mir-4254, hsa-mir-4257, hsa-mir-4258, hsa-mir-4260, hsa-mir-4263, hsa-mir-4281, hsa-mir-4285, hsa-mir-429, hsa-mir-4292, hsa-mir-4296, hsa-mir-4298, hsa-mir-4306, hsa-mir-4308, hsa-mir-4309, hsa-mir-4310, hsa-mir-4320, hsa-mir-4326, hsa-mir-4422,
hsa-mir-4424, hsa-mir-4434, hsa-mir-4440, hsa-mir-4441, hsa-mir-4442, hsa-mir-4444-1, hsa-mir-4448, hsa-mir-4453, hsa-mir-4458, hsa-mir-4466, hsa-mir-4467, hsa-mir-4469, hsa-mir-4470, hsa-mir-4476, hsa-mir-4478, hsa-mir-4479, hsa-mir-4485, hsa-mir-4487, hsa-mir-4489, hsa-mir-4497, hsa-mir-4498, hsa-mir-4503, hsa-mir-4504, hsa-mir-4505, hsa-mir-4506,
hsa-mir-450a-1, hsa-mir-450a-2, hsa-mir-450b, hsa-mir-4511, hsa-mir-4512, hsa-mir-4513, hsa-mir-4514, hsa-mir-4515, hsa-mir-4517, hsa-mir-4519, hsa-mir-451a, hsa-mir-452, hsa-mir-4520-2, hsa-mir-4522, hsa-mir-4525, hsa-mir-4530, hsa-mir-4531, hsa-mir-454, hsa-mir-4540, hsa-mir-455, hsa-mir-4633, hsa-mir-4637, hsa-mir-4638, hsa-mir-4639, hsa-mir-4640,
hsa-mir-4641, hsa-mir-4642, hsa-mir-4645, hsa-mir-4646, hsa-mir-4647, hsa-mir-4648, hsa-mir-4651, hsa-mir-4653, hsa-mir-4654, hsa-mir-4655, hsa-mir-4656, hsa-mir-4657, hsa-mir-4658, hsa-mir-4659a, hsa-mir-4660, hsa-mir-4663, hsa-mir-4664, hsa-mir-4665, hsa-mir-4666a, hsa-mir-4667, hsa-mir-4668, hsa-mir-4669, hsa-mir-4673, hsa-mir-4674, hsa-mir-4677,
hsa-mir-4678, hsa-mir-4680, hsa-mir-4687, hsa-mir-4688, hsa-mir-4690, hsa-mir-4691, hsa-mir-4695, hsa-mir-4700, hsa-mir-4703, hsa-mir-4706, hsa-mir-4709, hsa-mir-4710, hsa-mir-4712, hsa-mir-4714, hsa-mir-4720, hsa-mir-4721, hsa-mir-4722, hsa-mir-4723, hsa-mir-4724, hsa-mir-4726, hsa-mir-4727, hsa-mir-4728, hsa-mir-4729, hsa-mir-4730, hsa-mir-4732,
hsa-mir-4734, hsa-mir-4736, hsa-mir-4738, hsa-mir-4742, hsa-mir-4745, hsa-mir-4746, hsa-mir-4747, hsa-mir-4749, hsa-mir-4750, hsa-mir-4753, hsa-mir-4754, hsa-mir-4755, hsa-mir-4757, hsa-mir-4758, hsa-mir-4761, hsa-mir-4762, hsa-mir-4763, hsa-mir-4764, hsa-mir-4766, hsa-mir-4767, hsa-mir-4769, hsa-mir-4774, hsa-mir-4775, hsa-mir-4777, hsa-mir-4779,
hsa-mir-4781, hsa-mir-4782, hsa-mir-4784, hsa-mir-4787, hsa-mir-4793, hsa-mir-4795, hsa-mir-4796, hsa-mir-4797, hsa-mir-4800, hsa-mir-4803, hsa-mir-4804, hsa-mir-483, hsa-mir-484, hsa-mir-486-1, hsa-mir-491, hsa-mir-4999, hsa-mir-5000, hsa-mir-5001, hsa-mir-5003, hsa-mir-5009, hsa-mir-5010, hsa-mir-503, hsa-mir-5047, hsa-mir-505, hsa-mir-5087,
hsa-mir-5088, hsa-mir-5089, hsa-mir-5090, hsa-mir-5091, hsa-mir-5094, hsa-mir-5187, hsa-mir-5188, hsa-mir-5189, hsa-mir-5192, hsa-mir-5193, hsa-mir-5196, hsa-mir-542, hsa-mir-544b, hsa-mir-545, hsa-mir-548ac, hsa-mir-548am, hsa-mir-548aq, hsa-mir-548ar, hsa-mir-548as, hsa-mir-548at, hsa-mir-548au, hsa-mir-548aw, hsa-mir-548ax, hsa-mir-548c, hsa-mir-548d-1,
hsa-mir-548e, hsa-mir-548h-3, hsa-mir-548j, hsa-mir-548k, hsa-mir-548l, hsa-mir-548n, hsa-mir-548o-2, hsa-mir-548p, hsa-mir-548s, hsa-mir-548t, hsa-mir-548z, hsa-mir-550a-1, hsa-mir-550a-2, hsa-mir-550a-3, hsa-mir-551a, hsa-mir-554, hsa-mir-555, hsa-mir-556, hsa-mir-557, hsa-mir-5572, hsa-mir-558, hsa-mir-5581, hsa-mir-5582, hsa-mir-5584, hsa-mir-5585,
hsa-mir-559, hsa-mir-561, hsa-mir-562, hsa-mir-564, hsa-mir-568, hsa-mir-5682, hsa-mir-5684, hsa-mir-5687, hsa-mir-569, hsa-mir-5690, hsa-mir-5692c-2, hsa-mir-5695, hsa-mir-5696, hsa-mir-5697, hsa-mir-5698, hsa-mir-570, hsa-mir-5702, hsa-mir-5703, hsa-mir-5706, hsa-mir-571, hsa-mir-574, hsa-mir-575, hsa-mir-576, hsa-mir-577, hsa-mir-5787,
hsa-mir-579, hsa-mir-580, hsa-mir-581, hsa-mir-583, hsa-mir-586, hsa-mir-588, hsa-mir-589, hsa-mir-590, hsa-mir-591, hsa-mir-593, hsa-mir-596, hsa-mir-597, hsa-mir-600, hsa-mir-601, hsa-mir-607, hsa-mir-6075, hsa-mir-6076, hsa-mir-6077, hsa-mir-6079, hsa-mir-6081, hsa-mir-6084, hsa-mir-6090, hsa-mir-612, hsa-mir-6124, hsa-mir-6125,
hsa-mir-613, hsa-mir-6132, hsa-mir-6133, hsa-mir-614, hsa-mir-616, hsa-mir-619, hsa-mir-621, hsa-mir-624, hsa-mir-625, hsa-mir-629, hsa-mir-630, hsa-mir-632, hsa-mir-634, hsa-mir-635, hsa-mir-636, hsa-mir-637, hsa-mir-639, hsa-mir-640, hsa-mir-641, hsa-mir-642a, hsa-mir-642b, hsa-mir-643, hsa-mir-647, hsa-mir-648, hsa-mir-6499,
hsa-mir-6501, hsa-mir-6504, hsa-mir-6506, hsa-mir-6508, hsa-mir-6509, hsa-mir-6511a-1, hsa-mir-6511b-1, hsa-mir-6512, hsa-mir-6513, hsa-mir-6514, hsa-mir-6515, hsa-mir-6516, hsa-mir-652, hsa-mir-6529, hsa-mir-657, hsa-mir-658, hsa-mir-661, hsa-mir-663a, hsa-mir-664a, hsa-mir-664b, hsa-mir-670, hsa-mir-671, hsa-mir-6716, hsa-mir-6717, hsa-mir-6719,
hsa-mir-6721, hsa-mir-6726, hsa-mir-6727, hsa-mir-6728, hsa-mir-6729, hsa-mir-6730, hsa-mir-6732, hsa-mir-6733, hsa-mir-6734, hsa-mir-6735, hsa-mir-6736, hsa-mir-6737, hsa-mir-6738, hsa-mir-6739, hsa-mir-6740, hsa-mir-6741, hsa-mir-6742, hsa-mir-6743, hsa-mir-6746, hsa-mir-6747, hsa-mir-6748, hsa-mir-6749, hsa-mir-675, hsa-mir-6750, hsa-mir-6751,
hsa-mir-6752, hsa-mir-6753, hsa-mir-6754, hsa-mir-6756, hsa-mir-6757, hsa-mir-6758, hsa-mir-6759, hsa-mir-6761, hsa-mir-6763, hsa-mir-6765, hsa-mir-6766, hsa-mir-6767, hsa-mir-6768, hsa-mir-6769a, hsa-mir-6769b, hsa-mir-6770-1, hsa-mir-6770-3, hsa-mir-6772, hsa-mir-6773, hsa-mir-6775, hsa-mir-6776, hsa-mir-6777, hsa-mir-6779, hsa-mir-6780a, hsa-mir-6781,
hsa-mir-6782, hsa-mir-6785, hsa-mir-6786, hsa-mir-6787, hsa-mir-6789, hsa-mir-6790, hsa-mir-6791, hsa-mir-6794, hsa-mir-6795, hsa-mir-6796, hsa-mir-6797, hsa-mir-6798, hsa-mir-6799, hsa-mir-6800, hsa-mir-6801, hsa-mir-6802, hsa-mir-6803, hsa-mir-6804, hsa-mir-6806, hsa-mir-6807, hsa-mir-6808, hsa-mir-6809, hsa-mir-6810, hsa-mir-6812, hsa-mir-6813,
hsa-mir-6815, hsa-mir-6816, hsa-mir-6817, hsa-mir-6818, hsa-mir-6819, hsa-mir-6821, hsa-mir-6822, hsa-mir-6823, hsa-mir-6827, hsa-mir-6829, hsa-mir-6831, hsa-mir-6832, hsa-mir-6833, hsa-mir-6834, hsa-mir-6835, hsa-mir-6836, hsa-mir-6838, hsa-mir-6840, hsa-mir-6842, hsa-mir-6844, hsa-mir-6845, hsa-mir-6846, hsa-mir-6847, hsa-mir-6848, hsa-mir-6849,
hsa-mir-6850, hsa-mir-6851, hsa-mir-6852, hsa-mir-6853, hsa-mir-6854, hsa-mir-6855, hsa-mir-6856, hsa-mir-6857, hsa-mir-6859-1, hsa-mir-6859-3, hsa-mir-6860, hsa-mir-6861, hsa-mir-6862-1, hsa-mir-6862-2, hsa-mir-6864, hsa-mir-6865, hsa-mir-6866, hsa-mir-6867, hsa-mir-6868, hsa-mir-6869, hsa-mir-6871, hsa-mir-6872, hsa-mir-6873, hsa-mir-6874, hsa-mir-6875,
hsa-mir-6878, hsa-mir-6879, hsa-mir-6881, hsa-mir-6882, hsa-mir-6883, hsa-mir-6884, hsa-mir-6885, hsa-mir-6886, hsa-mir-6889, hsa-mir-6890, hsa-mir-6892, hsa-mir-6893, hsa-mir-6894, hsa-mir-6895, hsa-mir-7-1, hsa-mir-7106, hsa-mir-7107, hsa-mir-7109, hsa-mir-7110, hsa-mir-7111, hsa-mir-7112, hsa-mir-7113, hsa-mir-7114, hsa-mir-7150, hsa-mir-7155,
hsa-mir-7161, hsa-mir-744, hsa-mir-760, hsa-mir-761, hsa-mir-762, hsa-mir-765, hsa-mir-766, hsa-mir-770, hsa-mir-7705, hsa-mir-7847, hsa-mir-7854, hsa-mir-7855, hsa-mir-7856, hsa-mir-7974, hsa-mir-7975, hsa-mir-802, hsa-mir-8055, hsa-mir-8064, hsa-mir-8066, hsa-mir-8072, hsa-mir-8075, hsa-mir-8077, hsa-mir-8086, hsa-mir-8089, hsa-mir-877,
hsa-mir-921, hsa-mir-922, hsa-mir-92a-1, hsa-mir-92b, hsa-mir-93, hsa-mir-933, hsa-mir-937, hsa-mir-939, hsa-mir-940, hsa-mir-941-1, hsa-mir-941-2, hsa-mir-941-3, hsa-mir-941-4, hsa-mir-941-5, hsa-mir-942, hsa-mir-943, hsa-mir-95, hsa-mir-96, hsa-mir-9718, hsa-mir-98, hsa-mir-9851, hsa-mir-9898, hsa-mir-9986, hsa-mir-99b

microRNA set: EGR1
